Structure: hair shaft
Species: Mus musculus
Database: Alliance of Genome Resources curated wild-type expression
Identifier: EMAPA:36498
Parent terms: part of hair
Aspect: anatomical structure

Genes expressed here (7):
- Krtap11-1 (keratin associated protein 11-1): (TS28, RNA in situ) PMID:7513738
- Adamts17 (ADAM metallopeptidase with thrombospondin type 1 motif 17): (TS28, immunohistochemistry) PMID:41034152
- Krt86 (keratin 86): (TS28, immunohistochemistry) PMID:33369874
- Myc (Myc proto-oncogene, bHLH transcription factor): (TS28, immunohistochemistry) PMID:21621827
- Gsdma3 (gasdermin A3): (TS28, immunohistochemistry) PMID:29245976
- Aff4 (AF4/FMR2 family, member 4): (TS28, immunohistochemistry) PMID:33369874
- Wls (wntless WNT ligand secretion mediator): (TS28, immunohistochemistry) PMID:23029304
